Organism: Homo sapiens
Source: Probes & Drugs

Targets (4):
- MARK1 (microtubule affinity regulating kinase 1): inhibitor; biochemical pActivity 8.52
- MARK2 (microtubule affinity regulating kinase 2): inhibitor; biochemical pActivity 8.7
- MARK3 (microtubule affinity regulating kinase 3): inhibitor; biochemical pActivity 8.57
- MARK4 (microtubule affinity regulating kinase 4): inhibitor; biochemical pActivity 8.57

Compound: PCC0105003
